Organism: Homo sapiens
Source: Enrichr library Virus-Host PPI P-HIPSTer 2020
Set type: human proteins that interact, or are predicted to interact, with a virus or viral protein
Resource: http://phipster.org/

Genes (667):
SGK2, TRIM5, PRICKLE1, NRARP, RAD23B, INVS, LRRK1, TNKS2, IKBKB, ANKK1, IRAK2, CASP9, MASTL, ASB11, MAK, PXN, JAK3, ANKHD1, ANKRD50, CDK5, EPHA5, PHKG2, NFKBIB, ASB16, TRIM62,
ERBB2, PAK1, KIAA1217, CDK15, PPP1R27, FEV, RBL1, ILK, TUBA3E, ARAF, CDK3, RNF40, MAP3K11, PLS3, PAK5, PPP1R12B, TSSK3, YWHAB, LMCD1, MAP4K1, MAPK15, CSNK1D, STK35, LRRK2, HSP90AB1,
TRPV6, NFKBIE, RET, CDK9, CDK17, RBPJ, NEK3, CASKIN1, IRAK1, SOWAHB, RNF138, AGAP3, CSNK1A1, CDKL3, ASZ1, PRKCQ, ANKRD30B, MAPK13, NPR1, ASB9, HIPK2, TANC1, BRSK1, PRKCD, GABPA,
YWHAQ, ATM, ANKRD18B, TRPC5, RNF135, ETV1, TUBG2, AGAP2, NFKB1, CDK7, LCK, ANKRD54, BCL3, ETV4, SUMO2, MAPK8, ANKRD39, NEK4, ANKRD20A1, ANKFN1, RAG1, RIPK2, ANKRD9, FANK1, DCLK1,
ANKRD36C, CHEK2, KANK3, MAP3K5, EHF, AP2B1, CDKN2A, FN1, PRKX, RNF207, RASGRP4, AP1B1, MAP3K1, CUL1, EHMT2, MAP4K3, CDK1, CDK6, WTIP, POTED, STK11, PLEC, IBTK, PRICKLE2, FEM1C,
POTEE, NFKB2, TUBB1, AKAP13, LHX8, VCAM1, TUBB2A, TRIB1, CDK11A, TUBB4B, PRKCA, CASKIN2, TUBA4A, OSTF1, ANKS4B, ANKRD49, ANKRD34C, A8MQB9, ANKRD61, ETS1, ARAP1, NRBP1, DGKZ, HECTD1, SIK1,
TRPC6, GGA2, SPIC, ASB1, MAP3K6, TUBE1, ZDHHC17, PRKCG, SHANK1, ANKRD33, DAPK1, YWHAH, ASB3, TRPV2, NFATC1, ANKLE2, TRAF6, TAP2, MIB1, ANKRD35, ANKRD13C, CASP4, ACBD6, STK24, ANKRD34A,
PAK4, CASP10, SOWAHA, ANK3, MAPK9, POTEF, STK25, CDKL1, NOTCH1, SQSTM1, CDK11B, ANKFY1, PLK1, CCDC87, MAPK10, AGAP11, CRLF1, ANKZF1, BMX, CAMK1D, ANKRD24, TRIM27, GRB2, ANKS3, ABLIM2,
NFATC2, STK32A, MIB2, GSK3A, ERBB4, PAK2, ANKRD42, ETV5, TUBG1, BCOR, TUBB8, ANKS1B, GSK3B, SIK3, AURKC, TP53, PTK6, ERF, GAK, PDGFRB, RIPK1, ESPN, JAK1, POTEB, TNKS,
HACE1, GPANK1, MYO3B, FEM1B, ANKRD30A, MARK3, SBK2, ARHGEF28, CCDC144BP, POTEC, ANKRD29, ANK1, HCK, MAPK7, TP53BP2, MAST4, MAP3K4, TRANK1, TRPV3, AURKA, CILK1, PLXNA3, ETS2, NEK2, PLA2G6,
MAPK4, EPHA10, NIM1K, PRKG2, A8MYG8, ASB8, ANKRD52, ANKRD13A, STAT3, SRC, CDK2, ZNHIT1, DYRK1A, ANKRD18A, MID2, ANKRD30BL, PRKACB, NEK1, RBBP6, CAMKK1, EHMT1, STK17A, BANK1, ASB14, PIK3AP1,
PRKCB, RAI14, ANKRD36, ACAP3, CASP7, ANKRD63, CDC42BPG, ASAP2, CAPZA1, AGAP7P, AGAP5, RBL2, VARS1, MINK1, STK40, PEX10, POTEG, MAP3K10, SNCAIP, RNF5, PLK2, CIT, RPS6KA4, ABTB2, FES,
RB1, MELK, RBX1, GATA6, MAP3K2, MAP3K7, YWHAE, ISL1, CHEK1, BRCA1, MTPN, TRPC1, ASAP1, DMPK, GIT1, GGA3, NOTCH2, MID1, GUCY2C, OTC, MAPK14, HSPA5, ANKRD28, HSPA8, ITGA4,
YWHAZ, ASB2, TP53RK, CBL, POTEB2, AP1G2, PNCK, STAT1, ANKRD31, GLS, ASB10, PRKCE, KANK4, CSNK2A3, ANKRA2, CDKN2B, PML, RPS6KC1, ANKRD26, ELK4, SOWAHD, ANKRD2, AGAP6, ANK2, CCDC144A,
STK4, A6NKZ8, BUB1B, ANKRD55, TRPA1, ANKRD36B, RNF31, YWHAG, ACAP1, TRIB3, RPS6KA6, PSKH1, HSPA4, CHUK, ANKEF1, TRPC7, PRKCH, KALRN, ANKS6, ANKRD22, PPP1CA, TUBB2B, RPS3, FEM1A, SLF1,
KANK1, TUBB6, PPP1R12A, ASB15, TSSK4, NFKBID, CAMTA2, TSSK1B, NFKBIL1, NPR2, TRIM28, PAK3, ASB7, CASP14, STUB1, SMAP2, TUBA1A, GABBR1, CDKL4, POLR1G, CAMTA1, RNF11, LTN1, ZDHHC13, PPP1CB,
TRPV5, ASB13, MAP4K4, PPP1R16B, HDAC1, ASB6, CAPZA2, SRMS, CADM2, RELA, PKHD1, DDR2, MAPK1, KIDINS220, SRPK2, CLK4, TUBA3C, CAPZB, EMB, LIMS2, USH1G, ANKRD65, TUBB4A, ANKRD20A4P, CDK13,
Q5SRD3, TNIK, RAB23, MAP3K12, NFATC3, MAP2K1, ASB5, TRIM21, NPM1, AHCY, EGFR, PPP1R12C, TRPV4, KRIT1, CSNK2A1, CAMKV, PRKG1, CHFR, AGAP1, ELK3, DST, MAST3, PDPK2P, POTEI, AKT3,
PPP1CC, CDK4, SFN, ERBB3, TADA2A, NUAK1, TUBB3, PRKY, KDM1A, MLKL, RIPK3, PPP2CA, CSNK1E, DYRK4, CDK10, CASP3, AP2A2, ASPG, NUDT12, CLIP3, STK33, CTTNBP2, ANKRD16, ANKDD1A, PKN3,
MAP3K13, STK3, RFXANK, PSMC1, ANKMY1, TUBA8, NFAT5, MAP3K8, MAP4K2, RNASEL, CDKN2D, CAMK2D, PAK6, OBI1, POTEJ, SNRK, POTEM, TRPV1, RNF10, IKBKE, MAP3K3, ANKRD46, ANKRD34B, GRK6, ANKRD13B,
CLIP4, ACAP2, OXSR1, HIPK3, GRK1, HSP90AA1, ANKRD66, NEK10, RPS6KA1, ANKRD53, LMTK3, LIMD1, AKT1, REL, HUNK, ANKRD1, SOWAHC, GRK2, TBCK, ADAP1, ANKRD23, ANKRD17, MYO16, PHKG1, APP,
ANKAR, POTEH, CDK20, CASP8, HEPACAM, PPP1R13B, Q5T2P9, KMT2A, UBD, AP1G1, PDPK1, ANKMY2, CASP5, CASP2, RPS6KB1, CDKN2C, MAPK11, CSNK2A2, HIPK1, FYN, BCORL1, ANKRD7, PPP1R16A, NFKBIZ, MPHOSPH8,
ABTB3, TUBA1B, GIT2, DGKI, ASB4, ESR1, PSMD4, MOK, ANKRD62, BARD1, PSMD10, TONSL, PLK3, ANKRD33B, TUBAL3, ANKRD44, ANKRD20A2P, PRKACA, LATS1, MAPKAPK3, LATS2, BAG3, ANKRD60, MAPK3, AGAP4,
RPL24, ANKRD37, CTNNB1, EZR, TP73, TNNI3K, FHL2, MSN, DYRK2, PRKACG, DCLK3, ANKRD40, ANKRD6, GLS2, ANKRD26P1, CASP12, TRPC4, EP300, ANKRD12, STK32C, ANKIB1, TUBA4B, PDLIM7, CDC42BPA, GABPB1,
TUBA1C, NOTCH3, ANKS1A, UBC, NOTCH4, AP2A1, ANKRD27, OSBPL1A, ANKRD11, ANKLE1, TRIM55, ANKRD20A5P, ABTB1, ANKRD19P, NLK, MDM2, ANKRD20A8P, SHANK3, ESPNL, MAST1, DAPK3, RIPK4, MAP4K5, PRKCI, TUBB,
TRIM10, PKMYT1, ASB18, ANKRD10, PRKAA1, HIPK4, IGF1R, ASB12, ANKRD20A3P, PRPF19, STKLD1, RELB, CUL3, STX2, PPP1R13L, GGA1, DZANK1, GRK5, CLK1, NFKBIA, ANKDD1B, LNX1, TEX14, RNF113B, PCGF6,
ANKRD45, RAF1, ASAP3, MAP2K5, GABPB2, CASP1, SGK1, CLPB, TANC2, SUMO1, SPEG, TRAF3, POTEA, CCDC144CP, KANK2, UACA, MAPK6

Gene set: Ectromelia virus ERPV ankyrin
